Gene set: Bubonic plague
Species: Homo sapiens
Database: Enrichr library Rare Diseases GeneRIF Gene Lists
Set type: genes associated with a disease
Resource: https://www.ncbi.nlm.nih.gov/gene/about-generif

Genes (34):
- C4BPA (complement component 4 binding protein alpha)
- CASP12 (caspase 12 (gene/pseudogene))
- CCR5 (C-C motif chemokine receptor 5)
- CD207 (CD207 molecule)
- CRP (C-reactive protein)
- CXCL8 (C-X-C motif chemokine ligand 8)
- F5 (coagulation factor V)
- GJA1 (gap junction protein alpha 1)
- HFE (homeostatic iron regulator)
- IFNG (interferon gamma)
- IL6 (interleukin 6)
- LCK (LCK proto-oncogene, Src family tyrosine kinase)
- LCT (lactase)
- MAP3K7 (mitogen-activated protein kinase kinase kinase 7)
- MATN2 (matrilin 2)
- MIR221 (microRNA 221)
- MMP9 (matrix metallopeptidase 9)
- MYD88 (MYD88 innate immune signal transduction adaptor)
- NLRP12 (NLR family pyrin domain containing 12)
- NOD2 (nucleotide binding oligomerization domain containing 2)
- NTRK2 (neurotrophic receptor tyrosine kinase 2)
- PARP10 (poly(ADP-ribose) polymerase family member 10)
- PECAM1 (platelet and endothelial cell adhesion molecule 1)
- PKP1 (plakophilin 1)
- PKP2 (plakophilin 2)
- PKP3 (plakophilin 3)
- RIGI (RNA sensor RIG-I)
- RIPK2 (receptor interacting serine/threonine kinase 2)
- SCN1A (sodium voltage-gated channel alpha subunit 1)
- SELE (selectin E)
- SLC6A4 (solute carrier family 6 member 4)
- SNX5 (sorting nexin 5)
- TNF (tumor necrosis factor)
- VTN (vitronectin)
